# Perireunensis nucleus

Organism: Mus musculus (genes given as human orthologs)
Source: Harmonizome dataset Allen Brain Atlas Adult Mouse Brain Tissue Gene Expression Profiles
Set type: tissue
Association: gene-tissue associations by differential expression of gene across tissues
Measurement: gene expression by in situ hybridization

High expression (843):
AP1G2, PTK6, HAAO, IL13RA2, TRNAU1AP, PGAP1, MMP20, LRRC71, SPON1, TLR9, GLIPR2, CTXN2, AKR1C4, CLPP, KLF6, ZPBP, KCNIP4, PHF13, IFIT1, GPAT3, MARCO, TMEM8B, GNB3, MMGT1, DLGAP5,
FAM185A, TTC5, NFKB1, CACNG4, BANK1, YBEY, ATAD5, NAGS, ZMYND19, CHAF1B, ZAP70, BEX1, KEL, MTX2, TSPEAR, PRKCH, PSPN, LOC152586, CEACAM20, CRYBB3, SELP, CLEC1B, MAGEE2, TPO, ELF1,
ZNF428, PGPEP1L, GUCD1, MOSPD2, AGRN, ZNF35, XIRP2, FGF2, SUFU, IL27RA, VPS72, TLN2, IBA57, MARCHF3, KIRREL2, SLC16A5, LRRC15, BBS1, PAXX, PMS2, NEU4, CNOT11, SERINC4, UTP14C, UNC93A,
TM7SF2, FMNL3, HOXA4, EGR4, DEFB116, ARVCF, PHRF1, RAD50, MARS2, FAM53C, UBE2E3, GHRL, UBALD1, KIAA0825, YY1, RMDN2, OXR1, SDHAF3, AIMP1, SLC37A1, PRSS45P, RHOC, PCDHGA2, IFI35, MED12L,
REG4, ADAMTS14, JAM2, TAS2R16, STXBP4, FOXJ2, HSBP1, GPR153, SLC26A5, RAB39B, ITGA2, ASPM, PLK4, MPV17L2, PARD6B, GGNBP2, PHF7, MARCHF1, L1CAM, TAF1, C1QTNF7, TFAP2E, CLDN14, ATP7A, GDF15,
RAD1, SYDE2, ADAMTS15, SLC10A6, PARD6A, FARP1, EEPD1, SART1, RD3, SLC29A1, C9orf40, ACSS3, ATXN7L3B, WDR45, UBL4B, RIMOC1, DAB2, TGFB1, RDH12, TGDS, TM7SF3, ANKRD2, USP53, TMPRSS11F, GPR4,
CSPP1, RAB5C, VANGL1, KCNK16, CYBB, OXSR1, CORO2A, SPEM2, PPP2CB, NADK2, RTL3, SPESP1, TMEM229A, CTDP1, POLI, CEBPG, FTSJ3, LARS2, AFP, DARS2, BNIP2, CDK5R2, ZNF579, PRELID1, SMNDC1,
PRDX4, TSKU, GDF11, ZCCHC3, CNTN3, DDX28, OBSCN, LOC102288414, SIRT1, ANKRD22, CFAP77, PAK1IP1, EBPL, SCN7A, GASK1A, IRF8, MRPS28, GJD4, MED11, EIF4E2, TMEM150A, DCAF6, RPP40, HIP1R, RREB1,
NSUN6, LMNTD2, PI4K2B, ADAM30, CEP68, TLX2, DEDD, SRSF9, SHC1, EFNA4, TOX3, DUS4L, FBN2, IQCB1, PTH1R, AKR1E2, CHEK2, SIRT4, TRAF3IP2, MAT1A, CDAN1, KLF8, SPN, SLC13A5, ERG,
C4orf50, PRDM1, DDO, OR10W1, MEOX2, C2CD4C, CCDC116, ABRACL, ZNF226, RASL11A, ANKRD34A, VGLL1, DDHD1, ZNF317, ZBTB5, RBM6, MTHFS, HRH3, SLC16A8, MPZL3, CCDC134, PYY, BCLAF1, UCN3, SLC15A5,
IYD, ARID5B, SEPTIN10, ZNF423, XRRA1, STX11, DYNC1LI1, SGO2, TLL2, C18ORF21, TIMP2, LIF, RNF224, PLPP4, KCNC2, AGFG1, STAT4, LOC100132146, HSP90AB1, TRIM6-TRIM34, CENPK, GABBR2, BLM, ACMSD, GRID2IP,
IDS, TSGA13, LCMT2, AKR7A2, UQCC2, CISH, RAPSN, BMERB1, BRD1, B4GALT4, LMOD3, EMP1, LARGE2, SPEN, SPTBN1, SLITRK3, GALNT5, CCNC, RCN1, WRAP73, SLC35F2, GTF2IRD1, METTL8, CYP1A1, ATL1,
ABHD12B, ATP1B4, CCT7, PLEKHH2, ZNF286A, FRAS1, SETDB1, GRK5, SYT9, KLHL40, PSMG1, RCHY1, GTF2A1L, SOCS6, ZNF407, TEKTL1, MAPK1IP1L, GPR15, DNAAF9, CLEC4D, LIN28B, LRTM2, TTLL11, CACNB2, ALK,
ATOH1, RBM44, PAPPA, CRYBG2, CEP95, MMP7, FCRLA, DDAH1, PPM1N, IFNB1, MAP3K8, NOX4, ADGRG6, MOSPD3, NPVF, DSG3, RSPH14, TUBA1B, ATP11B, MGAT5B, CLASP2, CXCL2, RAB3C, CENPU, SLC22A16,
CCDC136, PLIN4, ALDH1A3, INIP, SMAD5, GPR50, TACR2, IER3, SF3B2, LGALS12, GPC1, PDS5B, GSK3B, TEKT5, NKAPD1, SHISA9, CD3D, OR51S1, PEX2, HGH1, ADARB2, PACC1, OR11L1, ANKRD34C, RPL13,
ANAPC7, CIMAP2, SERPINF2, SYPL2, FLNB, ZNF25, LY96, TNNT1, SBSN, WDR64, B4GALT5, TRIP6, EPPIN-WFDC6, SLITRK6, MYCBP, GSTCD, BAK1, MEPE, ESYT2, SH2D4B, HACD4, BYSL, ST6GALNAC1, ADAM21, GART,
TPD52, NCAPG2, CRYBA2, TMEFF2, GJC1, CHAC1, AEBP1, CHST10, CCL24, CACNA1B, CDH24, ZBTB4, ECEL1, EEIG1, ERICH3, POU2AF2, CALB1, ATOSB, CHRNB2, TAAR5, FBXO17, RAI14, LRRC72, ZDHHC22, CACNA2D3,
COLEC11, MRGPRD, MPLKIP, GFOD2, GATC, FBXO48, GGN, FBXW2, USP35, GCC1, SLC13A1, CHML, PEG3, FAM229B, ITGA1, GTPBP4, ZNF879, ASCL2, RPS8, UBTD1, KLHL21, LAMA4, CYYR1, ALPK3, LEF1,
CFAP161, CPA4, RPL3L, AAMP, GNGT1, FER1L5, FAM167A, ARHGAP19, STAU2, OGG1, HCRT, TSLIG3B, SEC61G, POLR2A, TDRD7, PTPN3, ZNF91, PCDHA2, OR10A2, SLC16A9, GDPD5, PTBP1, ZBTB21, WFDC5, CD79B,
CDK5RAP3, SCAP, FAM217B, PTPN4, SIGIRR, CPSF4, HERC2, ASB5, EXOC3L2, SLC15A4, SLC30A10, GLI1, GPALPP1, PCDHA4, ALX3, GRK3, NXPH2, ARSJ, SYCE3, RFXANK, RIMS3, SH3D19, SERPINA12, IK, CTNNBIP1,
DYNC1H1, MAJIN, RAMP3, ABCC5, VWA5B1, PCDHA3, DRC4, FGF23, PRAP1, CRELD1, SNCAIP, SRP72, AXIN2, NAPB, CRISP1, CYP17A1, PTGER1, NOXRED1, RSPH3, ILK, OTOS, TBC1D10C, TFR2, ITGA10, NAPEPLD,
DMRTA1, CLMN, BICC1, VAV1, SLC24A3, RTL6, ABHD15, COL2A1, COL25A1, SCEL, CDKL1, MAOB, CHRNA4, AMT, NT5DC3, WDR47, CYP21A2, PPARA, CIMIP5, ALX4, NCOA5, HVCN1, EEF1G, TOR1AIP2, TTC19,
STOX1, SETBP1, CFB, PPP1R21, USP29, PMCH, DUSP4, SNTB1, MBIP, MIS18BP1, NEIL2, NFYA, PXK, OXNAD1, ZNF786, TNFRSF10A, L3MBTL3, S100A13, LY6G5B, NUDT18, AVPR1A, AMIGO3, GPR179, PRC1, MAGOHB,
SLFN12L, ADARB1, NTPCR, LLGL2, NR2F2, RHBG, XYLT2, PLGRKT, UCHL3, FAM8A1, DYNLRB1, PLCB4, PPP2R5D, BAG2, P2RY1, GTF3C2, INCENP, ZNF180, SHOC1, GIGYF1, SERINC1, MLST8, GNL3L, RGN, ATP2C1,
HDX, USP22, POU3F2, GPR158, AKAP13, AVPI1, HCAR2, BRAT1, ZNF23, TMPRSS5, ZSWIM2, MCTP1, PLEKHG1, FAM20C, TMEM208, TRAPPC14, ERCC3, MB21D2, C5orf34, DDX55, SNUPN, ASB9, SUN5, CTNNB1, USHBP1,
PGRMC1, RP1L1, COA3, DCT, TCF7L2, AMOTL1, EXOC3, PMVK, CLDN22, PLA2G4F, CD300LB, CAMK1G, PCDHA11, PNOC, PPARD, AGXT2, APOL6, RNF135, TSPAN4, LPCAT1, AFF1, SSUH2, NR5A1, TREM1, KLKB1,
KCNJ12, ABHD13, TSEN34, SNX29, ATP6AP1, NTNG1, PAM, ALPK1, LAPTM5, KPNA2, UPK3B, PCDHA1, PDZK1, NOPCHAP1, PDE6H, LHPP, SAMD5, CCR6, AKNAD1, QPRT, ONECUT1, PCDHB5, PAPSS2, STK25, CACNA1C,
ATE1, MDFI, OPRM1, BICDL2, GSS, PAMR1, CLEC12A, PTH, GALNS, NEDD8, BLOC1S2, HENMT1, KIF6, OR1I1, FAM50A, PIK3C2A, TMPRSS11E, ZDHHC17, SYT5, PGK1, IGSF6, TAS2R31, NCOA3, GGCX, GABRR2,
LRFN5, AP2A2, SECISBP2L, EDIL3, PCDHA10, ADRA2B, CDK2, ERC1, APIP, KAT14, ECHDC1, USF1, STARD6, RIPK2, NAT8B, NUPR2, CWH43, RNF186, CST5, CSNK2A2, TDRD6, NELL1, ZC2HC1B, RORA, AQP8,
IQCF1, OXCT1, WNT16, IL36R, SPICE1, HOXB1, ADGRG4, RGS11, ALDOB, AIPL1, COL15A1, NOS3, ATP23, SIGLECL1, MPND, OIT3, AP2A1, RBM45, BST1, DLGAP3, LYSMD4, WDR38, ITGA8, PIGV, HGD,
ADAM29, CACNA1G, ADRA2A, SUB1, RRAD, SENP6, GPR12, PASK, PPY, APOBEC4, BTBD7, AHCY, GPM6A, HEMGN, TH, KCNH6, ETAA1, SPINK1, CREG1, SLC49A4, FIGN, GABRA4, ZNF488, ARRDC5, GEMIN6,
IL33R, WWC1, CASQ2, GBX1, UPK1A, MORN4, RHOF, SLC15A3, SOX2, CLVS1, PLEKHS1, BRF2, PEAK1, KISS1R, AQP2, SLC39A12, PRG3, SPOCK3, CYLD, CCDC154, PIGL, A4GALT, IFNLR1, PPWD1, HSPE1,
NIPAL3, ARHGAP27, TEX22, ZNF658, ADPRH, PAX8, SPTAN1, ETS1, GFER, TBCK, GPAT2, MICAL2, TOX, EHMT1, NEK1, ATOH8, DAPL1, CRMP1, DGKI, MXD3, CPXM1, C14orf180, HMBS, VRK2, TGM5,
DNMBP, DNAJB8, PHACTR4, ZC3H12A, CATSPERB, GGA1, SESTD1, MAPK15, VIT, TSPAN32, CECR2, FFAR2, YARS2, PDX1, NOTCH4, CERS4, TXNDC17, CRYBG1

Low expression (669):
WDR27, PRICKLE3, ARMC3, F2RL3, GARIN5B, GK5, S100A14, POP5, SNX17, DLGAP2, SLC35D4, PARP10, GORAB, FAM178B, ZNF22, PSENEN, IER5, ARL5B, ZNF710, EIF3K, SHPK, CFAP221, SSTR3, SLC37A4, HMGCL,
OTOR, RAPGEF5, SF3B3, TMEM101, ECRG4, SYDE1, NUCB1, ABLIM2, MRPL24, TTC16, ENPP2, TTC9B, USB1, CNGA1, NINL, HOXC13, IKZF4, GGT6, TOMM70, TRIM33, SLC22A25, STK40, CMTM3, MRPS6, IRF9,
NUFIP1, DHDH, TC2N, NAPA, ADTRP, MZT1, TMEM135, DDR2, RBIS, DPP3, SPATA3, FBXO24, OXA1L, NFIA, NEIL3, PSMD12, RRAGD, CDCA5, DHRS7, NR6A1, ASCC1, PLSCR5, KLHL27, OMD, PHLDA2,
RAB8A, PIGO, FXN, TFDP2, ZNF567, TNNI3K, NETO2, RYR2, SF3B4, FST, GRK1, GPAM, CHIT1, SLC5A6, AHDC1, NAPRT, STX6, PIGC, TFAP2A, NT5C1A, NOBOX, CPA2, PTPRC, MTMR2, CYB5D2,
PRAM1, C2orf69, UGT2A3, GPR143, PEAR1, CSTPP1, METTL24, WDR62, FUT1, ZNF672, POLDIP2, TTN, HSPB1, NFAT5, TNK2, DPM2, PDLIM4, ZNF559-ZNF177, FEM1A, GZMH, IQSEC3, C2orf76, CENPO, DEF6, LIFR,
SNTB2, HYCC1, TPP1, POP1, TNFSF12, TTR, SPTY2D1, MRPL44, UBIAD1, HK3, ATP10B, GPR18, OR6B1, MELK, THAP12, RAB39A, IFI16, ADAMTSL5, POLD3, UGP2, VSIG4, COX6B2, CABCOCO1, PRMT9, ALKBH5,
PRDX6, DNAJB14, ZBTB48, MED26, PADI3, MIOX, SPATC1, POFUT1, NFAM1, ATAD2, CANT1, ZNF382, STX12, BMPR1A, KRT76, TLE3, PLAAT3, RASL11B, PHOSPHO1, SUCNR1, KLB, ZNF174, GCGR, SLC7A14, MAD2L1,
DNAL1, TMEM218, RNF19A, AP5Z1, RASEF, DNAH12, LRRC10B, ABCA5, CD40LG, MAML3, CPN1, DIAPH1, MTFP1, CFAP184, ZBTB11, SELENOO, CCDC171, IZUMO3, COX11, RWDD4, CYP27B1, TFRC, TMEM140, CBY2, DTWD1,
TAF2, ACAT2, TASL, F9, METTL14, MCEE, FBXO2, ZNF438, C19orf18, JMJD6, C1QBP, WDR18, PEX26, REN, TCAF2, SMC1A, PRKCI, TNNI2, MIEN1, MIPOL1, TAS2R14, PIN4, LEFTY1, EIF1AX, LMAN2,
DPF3, ZMYND10, RNF139, FAM217A, TIRAP, PCGF3, DENND3, OR1L8, MYORG, FFAR3, C8orf58, TRIM47, RAB7A, ZNF799, RHOD, PSKH1, APOA2, JAK1, MYO5B, DPT, FPGT, OAZ3, LOC728763, HOXB5, AADACL4,
FMO5, CCDC121, ENDOV, RAPGEF4, ATP5PO, SPON2, MUSTN1, TKTL2, ARHGAP15, RNF10, HARBI1, CCDC126, ERF, MRPL11, ORMDL2, HAPLN1, ADGRF2P, POMT1, RPA3, AGTR1, C3, C18orf54, POLR1B, TAMM41, TMEM60,
LRRN4, TOMM34, PKIG, NTNG2, NIPA2, BARX1, ZNF282, SCFD2, CCDC166, VWA3B, GRHPR, RIBC1, ITPA, IGFN1, RNF4, BCL9L, SSTR4, CFL2, CLEC12B, ASGR1, SGCA, TRIB2, TET1, CLEC16A, ZBP1,
ABCA6, ALOX5AP, GAB3, MCL1, LPAR2, TMEM178A, BRICD5, TCN2, FHIP1A, CDC42BPG, GFRA4, CCDC13, MYBPC2, THOP1, OR1M1, PP2D1, TRPC5, MBD1, COX10, ACTL6B, C1QTNF5, TSTD1, MRE11, KCNG4, RXFP4,
NTN1, GAL3ST4, PELI2, RABEP2, IL23A, KDM5C, CCDC14, STAC2, CKAP2L, GUCA1B, CCDC70, FKBP7, EHD1, PAPOLA, CPLX4, BCAS2, ST3GAL1, KLHL20, NEDD1, SEPTIN6, PYCR1, PSMB10, APOBEC2, TXNDC15, RRP36,
GID4, TATDN3, UBAC1, SAMD4B, PIM1, MANBAL, STN1, SLC16A12, IRAK1, MAFG, IL31RA, RAB33B, GORASP1, CNEP1R1, MTHFD2, LSM4, STAB2, XPOT, OCSTAMP, CRB2, AFDN, RBPJ, SLFNL1, SPTB, FIGNL1,
B9D2, ST6GALNAC6, PIN1, B3GNT3, RPL12, OSR1, OLFM4, PDPN, GULP1, AOX1, TNFRSF12A, MRPS18C, QRICH2, FSTL3, H1-6, PDGFD, PDIA6, RBCK1, BTG3, KIF9, RAB4B, HDDC3, EGFL6, AMZ1, RPS18,
TMEM37, C1orf53, CPS1, CPN2, LZTS2, DMRT2, CDKN2AIP, ARHGAP26, SERTAD3, HMOX2, NAIF1, STARD13, MBD3, MFAP1, MIDEAS, TOMM40L, SPRY3, LYG1, BLNK, MYBPHL, RNF157, CFLAR, S100A3, ALG1, CCL25,
PHYHIP, PPAT, CHST15, TAS2R42, KATNIP, NDST4, POLR2H, MDK, DUSP13B, CCR8, ELL, NAPSA, GSTM5, HTRA1, PSD4, MMP2, ZNF469, EML5, DMGDH, ARL1, MYO7A, ADCY9, DISP2, PLEKHG5, RMND5B,
ING4, TSC22D2, RPF1, OAS3, RENBP, CDKN3, XKR6, GMIP, KCNIP1, CRTAC1, LGI2, CCDC174, BMP6, SDCBP2, UPK1B, OLIG2, ROPN1L, CCKAR, GPR157, IL9R, KLHL6, CHRD, CAMK2G, HSPA14, TST,
ALOX12B, SLC35F4, CXCR2, NUP214, SARDH, CFAP70, PTER, TMCO4, TSFM, SLC31A2, CTBS, ZMYM1, E2F4, PRMT2IP, CALR3, SEMA4C, MCCC1, NMRK2, ZNF654, SLC4A7, QRFP, FGF1, SLAIN2, CD247, HOXB2,
TMEM205, SMIM7, GARIN5A, TM4SF4, PAGR1, PILRB, TMEM68, DENND5B, ST3GAL6, ITK, SELENOI, CYP2U1, EPOR, NDUFA8, SYAP1, MS4A3, RBM47, AIRE, LDLRAP1, HELB, BDKRB1, CUL3, AIF1L, CLDN10, ELK1,
FLT4, CHLSN, MCM3AP, RECQL4, ZNF471, ROGDI, MTPAP, PSPH, PATL2, SIGMAR1, PROKR2, PKD2, DIS3L, LRG1, NQO2, IFT46, GHSR, BLOC1S6, STPG3, USPL1, CLPB, SKI, GPR180, PIRT, CIZ1,
USH1C, GK, TUBAL3, HEPH, NEUROD1, SRGAP3, CSRNP1, ZG16, TMEM120A, HPD, STEAP3, SIAH2, ZCWPW2, MAX, HTRA4, KCNC3, GGT1, SLC25A46, GBGT1, APOL2, PCSK5, SPOPL, GUK1, XPA, PRPF8,
DNAH14, CCDC33, PINX1, NAA60, JMJD1C, NASP, C8A, COQ5, HAUS7, MRO, GPBAR1, CSNK2B, IRX4, ABHD16A, TESC, TRPC6, GTF2E2, ITPKA, LRRC32, UBE2I, PXN, UTP14A, BFAR, CNOT4, ARFRP1,
PRX, CD22, CST9L, LIN28A, SNX24, MCTS1, RBP4, MND1, SP6, DLX5, ZC3H4, CLN8, HCN1, KDM7A, GDF9, LAMP5, BOP1, TAF5L, ASF1B, PSMB3, ARHGEF19, PPIB, ATF3, OARD1, CCDC93,
KLF11, GUCA2A, LYSMD2, GLRX3, PSAPL1, ALKBH6, ADAD1, DVL3, GNB5, VAMP8, CCNI, CENATAC, IKZF5, SLC16A2, PPM1J, FBXO27, SCGN, APOOL, TMTC1, TTBK1, NCOA2, RPL37, MOV10L1, UNC50, JARID2,
PFKFB3, PRELID3A, APLNR, LCP1, KDM8, BEST2, BACC1, TTC23, UTP11, LSR, TRIM72, CDV3, DMWD, PPP2R1B, CCDC106, THRSP, FNDC3B, ATP6V1H, AKAP14
